Organism: Mus musculus
Source: Gene Ontology annotations
Aspect: biological process
Evidence codes: IEA electronic annotation; ISO sequence orthology; ISS sequence or structural similarity

Genes annotated directly (6):
- Cyp27b1 (cytochrome P450, family 27, subfamily b, polypeptide 1): involved in, IEA; ISO
- Mn1 (Mn1 proto-oncogene, transcriptional regulator): involved in, IEA; ISO
- Rxra (retinoid X receptor alpha): involved in, IEA; ISO
- Rxrb (retinoid X receptor beta): involved in, ISS
- Snw1 (SNW domain containing 1): involved in, ISO
- Vdr (vitamin D (1,25-dihydroxyvitamin D3) receptor): involved in, IEA; ISS; ISO

Complexes and other annotated entities (1):
- RXRbeta-VDR nuclear hormone receptor complex: involved in, ISS

GO term: positive regulation of vitamin D receptor signaling pathway
Any process that activates or increases the frequency, rate or extent of vitamin D receptor signaling pathway activity.
Identifier: GO:0070564
Synonyms: positive regulation of VDR signaling pathway; positive regulation of vitamin D receptor signalling pathway; up regulation of vitamin D receptor signaling pathway; up-regulation of vitamin D receptor signaling pathway; upregulation of vitamin D receptor signaling pathway
Parent terms: is a regulation of vitamin D receptor signaling pathway; is a positive regulation of intracellular signal transduction
Regulates: positively regulates vitamin D receptor signaling pathway
